negative regulation of vascular endothelial cell proliferation (GO:1905563)
Rattus norvegicus, miEAA, GO Annotations mature

microRNAs (2):
rno-miR-193a-5p, rno-miR-29b-3p
